Organism: Homo sapiens
Source: Rat Genome Database disease ontology annotations
Evidence codes: EXP inferred from experiment; IAGP association of genotype and phenotype

Genes annotated directly (8):
- UGT1A (UDP glucuronosyltransferase family 1 member A complex locus): EXP from CTD PMID:22213127; IAGP from ClinVar; IAGP from ClinVar PMID:10412811
- UGT1A1 (UDP glucuronosyltransferase family 1 member A1): EXP from CTD PMID:10421657; IAGP from OMIM; IAGP from ClinVar PMID:23290513
- UGT1A10 (UDP glucuronosyltransferase family 1 member A10): IAGP from ClinVar PMID:23290513
- UGT1A3 (UDP glucuronosyltransferase family 1 member A3): IAGP from ClinVar PMID:23290513
- UGT1A6 (UDP glucuronosyltransferase family 1 member A6): IAGP from ClinVar PMID:23290513; IAGP from ClinVar PMID:25741868
- UGT1A7 (UDP glucuronosyltransferase family 1 member A7): IAGP from ClinVar; IAGP from ClinVar PMID:23290513
- UGT1A8 (UDP glucuronosyltransferase family 1 member A8): IAGP from ClinVar
- UGT1A9 (UDP glucuronosyltransferase family 1 member A9): IAGP from ClinVar PMID:10412811; IAGP from ClinVar PMID:23290513

Disease: Gilbert syndrome
A bilirubin metabolic disorder that involves elevated levels of unconjugated bilirubin as bilirubin is not being conjugated as a result of reduced glucuronyltransferase activity.
Identifier: DOID:2739
Synonyms: Arias type hyperbilirubinemia; constitutional hyperbilirubinemia; constitutional liver dysfunction; Familial Nonhemolytic Jaundice; Gilbert's Disease; Gilbert's Syndrome
Parent terms: is a bilirubin metabolic disorder; is a Hereditary Hyperbilirubinemia
